Organism: Xenopus tropicalis
Source: Gene Ontology annotations
Aspect: molecular function
Evidence codes: IBA biological aspect of ancestor; IEA electronic annotation

Genes annotated directly (3):
- pde1a (phosphodiesterase 1A): enables, IEA; IBA
- pde1c (phosphodiesterase 1C): enables, IBA
- pde1b (phosphodiesterase 1B): enables, IBA

GO term: calmodulin-activated dual specificity 3',5'-cyclic-GMP, 3',5'-cyclic-AMP phosphodiesterase activity
Catalysis of the reactions: 3',5'-cyclic AMP + H2O = AMP + H+ and 3',5'-cyclic GMP + H2O = GMP + H+; this activity is activated by binding to calcium-bound calmodulin.
Identifier: GO:0004117
Parent terms: is a 3',5'-cyclic-AMP phosphodiesterase activity; is a 3',5'-cyclic-GMP phosphodiesterase activity
